Organism: Homo sapiens
Source: Harmonizome dataset GeneSigDB Published Gene Signatures
Set type: PubMedID
Association: gene-PubMedID associations by PubMedID of publication reporting gene signature
Measurement: association by data aggregation

Genes (14):
CCNA2 CD40LG IL2RA CSF2 CTLA4 CCNE2 CDKN1A IL4 IL13 IL3 CCL3 IL5 TNF IFNG

Set: 12946996-Table1
Study: PMID:12946996
Link: http://genesigdb.org/genesigdb/signaturedetail.jsp?signatureId=12946996-Table1
